Organism: Rattus norvegicus
Source: miEAA, GO Annotations indirect mature

microRNAs (2):
- rno-miR-29b-3p
- rno-miR-124-3p

microRNA set: formation of radial glial scaffolds (GO:0021943)
